Organism: Homo sapiens
Source: Enrichr library DisGeNET
Set type: genes associated with a disease
Resource: https://www.disgenet.org

Genes (26):
ALK, ATM, BCL10, BCL2, BCL6, BIRC3, CCND3, CDH1, CDKN2A, CEACAM5, FAS, IGH, JAK2, MALT1, MAP3K20, MIR203A, MLH1, MSH6, MYC, NOD2, PCNA, SLC3A2, TLR4, TP53, TRBV20OR9-2,
TSC1

Gene list: Gastric lymphoma
